PD173074
Homo sapiens, Harmonizome dataset DGIdb Drug Targets 2026

A member of the class of ureas that is 1-tert-butylurea in which one of the hydrogens attached to N(3) is substituted by a pyrido[2,3-d]pyrimidin-7-yl group, which is itself substituted at positions 2 and 6 by a 4-(diethylamino)butyl]amino group and a 3,5-dimethoxyphenyl group, respectively. It is a FGF/VEGF receptor tyrosine kinase inhibitor. (Chemical Entities of Biological Interest Ontology, CHEBI_63448)

Link: https://dgidb.org/results?searchType=drug&searchTerms=PD173074
Set type: drug
Association: protein-drug associations by data aggregation and curation
Measurement: association by data aggregation

Genes (8):
FGFR2 FGFR3 FGFR1 HRAS SRC YES1 ATXN2 IDH1
